Organism: Homo sapiens
Source: miEAA, NPInter precursor

microRNAs (1):
- hsa-mir-320a

microRNA set: UNC5A
